GNL3LP1 (Homo sapiens): relations recorded in curated interaction databases

GNL3LP1 interacts with TRIM25 (BioGRID) [PMID 29117863].